# not (non-stop)

Organism: Drosophila melanogaster
Source: TFLink, small- and large-scale evidence

Targets (2466):
AspRS, CheB93b-RA, Xpd, CG32679-RA, Su(var)2-HP2, CG16972, Chpf, Nufip-RA, Cul3, bcn92, G9a, scrib, Atg8a, unc-13, CG13001, RpS27, RNF220, Pngl, yrt, Gnptab, mRpL13, Rop, lectin-22C, CG30428, PI31,
CG9609, CG33047, Pcif1, lgs, enok-RA, Meics, CG5676, sced, c12.1, Patronin, Dora, Sf3b6, CG14860, CG11362, Regnase-1, CASK, Rala, nonC, CG13667-RB, Atg14, CG34033-RA, CG13762-RB, Men-b, Rlb1, mEFTs,
msps, mute, Rpn2, CG12077-RA, Syx1A, Uck, Desat1, Idh3a, SdhBL, Ciz1, Ercc1, emb, alc, eIF4B, sax-RB, CG1486, dgo, CG33494, CG2186, CG14764-RB, CG42680, CG17078, velo, fs(2)ltoPP43-RB, RpS19a,
Set, mRpL3, Scgbeta, kuk-RB, rno, CG33791-RB, sra, Ptp69D, inc, Adar, gdl, l(2)gl, CG9485, Nup37, nxf2, shtd, Pgi, CG6843, mkg-p, MFS16, Set2, CrebB, Nnf1a, trio-RE, CG13372,
Rab8, CG30051-RC, CG3038, CG4853, px, SRPK-RA, c(3)G, squ, Bx42, Sgf29, Phae1, CG10353, Frl, CG33635-RA, CG12547, vimar, hyd, RpL8, CG11180, form3-RA, Mbs, Prosalpha5, RpL3, Spf30, Pits,
CG7943, CG9992, U2af38, CG42313-RA, Nup205, CG11030, CG31720-RA, exd, CG13800-RA, Ubc6, tud, CG32573, CG34039-RA, Pih1D1, su(w[a]), CG42542, hay, pasi2, Cortactin, TfIIB, rho-7, CG8031, Mvb12, mRpS6, Pi3K92E,
DIP1, CG18213, mod(mdg4), Hil, lin, Pop4, eIF2alpha, RpL21, gudu, UQCR-Q, stl, Ekar, CG42568, RhoGAP1A, CG15881-RA, RpS25, Mic26-27, sno, Rpt4, Ilk, CG10646, Hydr1, CG17090-RA, CG1233, Wdr62,
CG32320, Actn3, crok, RpL15, sxc, CG12772-RA, slpr, Pak, CG15771, CG10405, CG4678, mRpL47, mRpL19, Pez-RA, kuk, nrv2, CG2807, Efa6, CG12025, CG9784, Rab6, Spc25, Cnot4, pie, CG14645,
GstO1, CG8490, Aladin, Wee1, Sec61beta, eIF3f1, Remo, Gnf1, CG15404, sfl, Exn, enc, Ppa, EcR, alien, Rpn6, Rrp5, CG42245, krz, CG12863-RA, Atox1, CG32202, Ptpmeg, UQCR-14, prage,
Lap1, ics, Cdk2, Ehbp1, Su(dx), BOD1, CG13484, Cap-H2-RB, RpS14a, pths, pps, CDK2AP1, Dark, CG17691-RE, RpS14b, Nost, CG7509, Parp1, CG3223, CG7692, RpL35-RA, CG34033, side-VII, CG17068, CG40451-RA,
Bulli, RpS6, CG6083, Cpr, Nubpl, drongo-RE, CG15747, btsz, RNaseX25, SmE, Rbcn-3A, Sry-delta, AP-1sigma-RA, MAN1, CG9919, RhoGAP93B, CG10509, PDCD-5, CG9917, CG9948, side-V, scu, CG13344, snRNP-U1-C, hrm,
CG31678, CG17454-RA, CG14767, eIF4G2, Zir, CG2972, RpL36, Lint-1, kek4, Top1, U2af50, Svil, gh06087, Cyfip, Tdrd3, cpo, wap, frtz, MED19, CG33067, CG13760-RB, CG8908, Atx2, Rab7, CG32955,
CycD, Tif-IA, Dmtn, CG32767-RB, mthl15, tyn, pre-mod(mdg4)-O, Usp39, Sema1a, AnxB11, eIF3a, Rbbp5, mRpL17, MCTS1, CG12395, spin, CG15715, Nup358, dikar, eEF1beta, hdm, Mfe2, CG4949, Ufl1, Tudor-SN,
RpL12, CG8478, MagR, boi, raskol, CG8613, smg, Eph-RC, mi, RpS18, CG32705, CG3009, Nedd8, udd, CG17219, Ran, vib, CG13901, CG6602, Oga, RtcB, Gprk1, form3, CG34054-RA, snz,
prg, CG33232-RA, CG6479, RpL27A, CG14312, BcDNA.LD22679, Galphaq, Maf1, l(3)80Fj, CG10395, Nab2, RpL29, rictor, Taf8, Cnx99A, CG8366, CG30392, REPTOR-BP, chm-RA, NSD, csw, Polr2D, CG12608, Myo31DF, CG14762-RA,
CG11409, HUWE1, Myo81F, CG17385, Trp1-RB, CG1677, Acsl, TfIIS, Zip99C, grp, CG32263-RA, shi, ATPsynF, Sgf11, CG17681, cg, Pfrx-RA, ND-MLRQ, CLIP-190, vap, CG13692, ScpX, Not1-RE, CG34021-RA, mop,
DCTN5-p25, tmod-RA, CG12159-RA, wts, Non1, CG12849, COX7A, Spase22-23, Klp98A, Swt1, vls, Usp16-45, Evi5, SCCRO4, Ptx1, CG9171, Atg9, CG40191, Hel89B, Mo25, ed-RA, Eaf6, Usp2, cass, BORCS6,
Npc1a, cta, Cdk1, CG14929-RA, dome, Syb, CG11357, Pvr-RF, mam, CG14408-RC, mRpL10, Cul2, Cdc7, RabGGTa, REG, norpA, Hacl, CG11398, bcd, mip120, Serinc, rgr-RA, p120ctn-RA, DIP2, CG7600,
TM9SF3, CG4119, Rpt4-RA, CG17574, Usp47, CG9135, swm, SCCRO3, CG32016-RC, eEF2, nmd, CheA56a, CG6805, prominin-like, CG1371, SdhC, Nca, EMC1, sax-RA, Pgm2a, Duba, B52, gcl, drongo, Rab26,
yellow-g-RA, aqz, PolQ, dmrt93B, Slip1, ChLD3, RNASEK, lig, Ada2a, CG13970-RA, U4-U6-60K, scramb1, grnd, vtd, CG10260-RB, Cbp20, ck, Psi, tsu, ifc, mRpS5, c12.2, Rab35, Roe1, Hr39,
CG31188, ecd, GlnRS, CG3776, CG4455, Zip102B, Taf6, PPP4R2r, sktl, CG7824, CG10098, CG4452, slmo, Xe7, viaf, CG10376, p115, RpL7A, r, CG1105, Fis1, UbcE2H, I-2, mrva, HERC2,
CG41378-RA, RhoGAPp190, CG34308, HDAC4, CG15916, Kdm2, Cpsf160, Rtnl1-RD, CG11873-RA, su(f), Dlg5, RpS15Aa, Ccdc85, Nufip, CG10602, Capr, Rpt6, Ype, oys, Sin1, ATPsynO, Miro, Meltrin, GstE13, pre-mod(mdg4)-AA,
Cdk12, CG14817, Mcm2, Chchd2, Pak3, Reg-2, Sans, FucT6, CG7707, CG12909, Herc4, uzip, MTA1-like, Pepck, CG11597, aux, CG12567-RC, chn, mTor, HSPC300, neur, Spec2, CG12054, CG8036, SRPK,
Rim2, Ufd1, ana3, Klp67A, CG12929-RB, Nadk1b, CG31637, Sec61alpha, moi, CG2991, Tsp42Ee, CG14641, raw, tok, da, l(2)k09022, CG14408, SRPK-RB, Vha68-1, Tctp, CG45089, CG5510, wcy, CG5273, tej,
Flo2, E2f2, CG1824, l(3)82Fd-RB, tweek, bel, Elp1, CG5946, RpS15, Xpd-RA, RpL32, g, CG17689-RA, TORIP, CG18213-RB, RecQ5, MRG15, hoip, Polr2H, sba, RpL39, Syx17, Dlic, RpS5a, CG14322,
Socs16D, Paip1, 18w, Flacc, kis-RA, MED25, RpS17, CCT1, eIF4G1, noi, Eaf, Pli, CG12863, Vps8, CG30122, CG7168, Rad23, Rap1, Caper, CG12535, CG5880, STUB1, put, CG12567-RE, wdn,
BORCS7, RpL30, CG14200-RA, osa, Mgat1, Rtnl1, Anp32a, mahe, CG14324-RA, CG1416, TTLL5, Nap1, Sfmbt, CG15141, Pask, IM18, CG30015, koi-RA, Tsp96F, Fkbp59, Mpc1, CG8677, snRNP-U1-70K, ash1, CG6961,
Dis3-RA, Gpat4, Nop60B, Alg9, nudE, Orc4, BcDNA.GH08789, Ziz, PlexB, CG15160, Sap30, RpS28a, CG33515-RA, Pkc98E, Spf45, RpS16, CG15025, Apc, Ugt316A1, Eb1, Clamp, Hmu-RA, Hers, Mgtor, Fatp1,
Root, Axs-RB, sgll, PIG-B, CG33465-RB, Orai, enok, cyst, CG1662, CG34001-RA, CG3744, ncm, CG5664, Usp10, CG31798, CG8097, CG31626-RB, spg, Lkb1, Mgat2, MrgBP, lilli, lic, Dhx15, CG44088,
kis-RC, CG16888, Ncoa6, CG8516, plu, mRpL37, mRpL16, CG3702, eIF3c, CG12929, CG8861, Tim17b1, CG11138-RC, MEP-1, Drat, Nemp, Hsp60A, RpL10, CG14968, CoRest, CG5808, CG11857, mib1, CG12075, Taf1,
CG10914, CG11859-RA, Megf8, timeout, Krn, SMC2, Sec23, CG6425, Rab39, osp, PhKgamma-RA, CG10026, CG15213, Madm, CG6023, Mdh1, vari-RB, wgn, Tmep, CG2076, RhoGAP15B-RB, CG6465, CG1309, Ccdc114, SNF4Agamma,
CG18273, eEF1gamma, CG34132, Rho1, Sdc, l(1)10Bb, Eogt, Shc, Socs36E, Sxl, HDAC4-RB, Rab21-RC, Trf4-1, stwl, CG43954, hop, BcDNA.GH07921, vsg, Odj, ClpP, CG11180-RA, Mkrn1, Mbs-RA, CG9945, Naus,
VhaPPA1-1, sick, CG42613, Orc5, pho, Ino80, CG18549, CG9636, Pvr-RA, CG34345, E(Pc), Set8, Rab2, Polr1E, Ttd14, Afti, Nrg, CG1172, CG14464, conv, Kif3C, RpL28, RhoGEF3, fs(1)h, CG4293,
px-RC, CG8814, toc, Prosalpha6, ova, stx, Sps1, CG9030, ATPsyndelta, Oda, CG6547-RA, CG14805, mei-P26, colt, Top3beta, CG3085, mor, nrm, vtd-RA, Rnp4F, CG10973, Pde11, S, cdi-RA, Lamp1,
CG14235-RA, Nipsnap, mtgo, CG14323, lmgA, katanin-60-RA, rgr, Edem1, CG13949, NiPp1, Act5C, oc, mRpL1, Vha55, PGAP1, slim, bun, CG14130, nonA, cmet, PolE4, CG34001, CG1943, N, gek,
CG12617, modSP, bic, wapl, CG4970, gw, boi-RD, porin, Alhambra, Fsn, Rsbp15, Taf7, CG8064, Atxn7, CG30389, Ras64B, CG15445, Aef1, CG31998-RA, ey, oaf, Ing3, l(3)82Fd-RJ, zf30C, LRP1,
mia-RA, CkIIalpha-i3, RpS23, Osi8-RA, Ulp1, cyr, Vap33, Cyt-b5, l(2)k10201, Usp7, CG17691-RA, SLIRP2, CG14767-RB, lolal, CG14795, rg, Bap170, CG14326, CG18343, pyd, RPA1, RpS30, Ndf, Ythdf, CG31033-RE,
eIF5, mei-38, put-RA, Plc21C, Ndfip, CG11714, CG34250, Nacalpha, trr, CG44044, CG8281, Arl2, CG1344, GC1, Top2, Cks30A, Lrr47, Ref1, Nup153, CG10465, Dip-C, dj-1beta, PIG-T, PIG-C, eIF4H1,
CD98hc, Src64B, CG13339, HBS1, koi, Smyd4-4, RpS29, shot, Pi4KIIIalpha, CG14965, Acsl-RA, CG12746, Anp, Ubqn, PDZ-GEF, Hcf, AlkB, mGluR, pbl, Larp4B, CkIalpha, Rab18, CG17207, tmod-RC, CG18011,
beta-Spec, Rack1, CG15435, CG33941, pyd-RJ, foi, CG46311, Dus1, Cndp2, CG6329, Stat92E, CG3777, CG10512-RA, Pect, l(3)80Fg, MED7, TTLL4B, kz, CG7322, CG3902, CG3862, psq, PRL-1, CG4537, CG3226,
CG42512, CG17002, ReepB, PCID2, CG33981, Naa30A, CG17834, Bug22, COX7C, ebi, Snp, Usp32, CG3651, Snx3, janA, Ack, DCP2, unc, Ibf2, Gp150, Prosbeta1, mtSSB, Sbds, Vav, CG32554,
CG32717-RA, CG16711, mei-218, Act42A, Cul4, eIF2gamma, RpL19, ewg, osi, MED21, Ggamma1, CG12617-RA, Pdp, CG8617, CG43293, MED8, dbeta3GnT, drongo-RC, CG14762, RpL18A, skpB-RA, CG33155, stg, CG5114, CG12010-RB,
CG13667, CG16903, gzl, Adk2, CG33203, tzn, CG9150, CG3808, pan, ihog, Alh, Dredd, Rheb, CG8321, Prtl99C, dmpd, CG8950, NfI, ND-49, kkv, Kat60, tau, CG45086, Sc2-RA, ORF1,
CG4294, mud, HnRNP-K, CG8298, fuz, TH1, Not3, CG31626, sbr, Rbcn-3B, aus, eEF1delta, CG11360, RhoU, Caf1-180, CG8176, Hsp83, Dpm2, Rab5, CG12935, barc, Eb1-RA, CG17681-RA, eag, Secp43,
vig2, Oatp30B-RC, mav, CG41099, Rab30, Kap3, kuz, CG32119-RA, vlc, CG10445, trx, alphaTub84B, mnb, Arfrp1, CG1809, Sirup, Git, Ube3a, Tgs1, unk, mei-217, Drsl6, MFS17, Ubr1, homer,
CG1637, pre-mod(mdg4)-N, nod, mge, Np, CG2116, prtp, alph-RE, CG15335-RB, cdi, hang, D19B, Arp2, CG32812, Eb1-RF, spt4, CG42488, 1, cana, SmD1, PGAP5, Cals, CG11882, CG41378, dlp,
CG17636, CG3308, eIF1A, kcc, CG34203, Hacd2, CG14324, CG15609-RE, Sep4-RG, wmd, PIG-V, dom, NdufA3, CCT8, RpS4, CtsL4, Abp1, Hph, CG3698, CG6707, CG44286, Rrp47, solo, Rcd-1, PGS1,
Ptp99A, BRWD3, robo1, apolpp, eas, CtBP, CG10283, Pka-C1, CG9663, WASp, CG30122-RB, CG9380, homer-RB, CG42536, CG13806, Cyp1, ATP7, Dlc90F, CG7744, CG34371-RA, PIP4K, Agpat2, sdt, Asx, CG18659,
CG12391, Axn, qkr58E-3, e(y)3, CG34348, Gug, CG33932, blp, Pp2B-14D, Tsp42Ed, mRF1, RpL5, CG34015, larp, Son, spn-B, CG16952, RpL26, CG10077, TBC1D23, mthl9, Srp14-RB, CG10286, me31B, retm,
Herp, CG2246, CG11247, DnaJ-60, Dd, Zip48C, CG2685, Taf9, Rme-8-RA, Rme-8, fs(2)ltoPP43, Syx16, ubl, Yif1, Bet3, sli, mia-RB, bam, Hs6st, PAN3, S6kII, PMCA, chic, CG14074, CG33465,
Npl4, DIP1-RB, CG5916, CG32306-RD, CG32772, RIOK2, CG4856, CG5439, CG8929, HemK2, Actbeta, mRpL33, rdgBbeta, Bka, unc-13-RC, SkpA, CG7484, CG17636-RA, mod, DUBAI, RpS10b, CG13344-RA, Slu7, Gef26-RC, ena,
CG12676-RA, CG12567, Amph, CG17855, Tnpo, CG3626, Crtc, Orc2, fz4, Appl, Dhc36C, Reck, Etf-QO, CT19744, ZnT63C, CG10874-RB, fwd, Ada2b, CG17691-RG, Pur-alpha, RpL41, CG15404-RA, betaCOP, CG18815-RA, l(3)73Ah,
Polr2E, CG31493, Patr-1, RpL7, Ptp61F, Snap24, Amun, SREBP, CG17977, RpS2, Cisd2, spag, CG9626, LanB2, CG4360, Deaf1, Try29F, CG33679, trio, CG12219, Nsun5, CG31041, CG2906, C3G, CG43844,
RtGEF, sax, GlcAT-S, stas, CG34299, Septin4, CG42336, Sec16, CG32579, CG2993, tefu, Pldn, wds, Fak, Agpat1, NTPase, bbc-RB, pps-RA, Rubicon, Asap, vari, Coa7, twit, 312, Nmnat,
l(2)05714, CG17337-RA, CG40045, scny, bib, Nop17l, CG42258, Egfr, CG31928, CG11885, crol, kune, Mpp6, cg-RF, Sox102F, Sym, Fnta, Rbp2-RB, Hmt4-20, RpL14, CG13917, CG30289, CG6299, shg, PCNA,
Cdep, CG10347, CG44774, Srrm1, CG16804, CG14135, CG14414, CG9577, CG6983, UQCR-11, ATPsynC, onecut, Galphai, COX6B, Ice1, CG9915, ras, CG1812, Sar1, SAK, CG9215, Akap200, Smyd5, Mkk4, SppL,
endos, pcs, ref(2)P, CG3163, bl-RB, l(3)82Fd-RM, CG5180, Dp, Ufd4, XNP, CG14478, CG8788, bmm, CG13887-RB, Cip4-RB, z, His3.3B, CG42388-RF, Keap1, CG3632, TfIIEalpha, CG32685-RC, Zyx, CG14764, RpL36A,
mEFG1, Trpgamma, Liprin-alpha, p120ctn, Myb, Upf1, Hsp68, CG42245-RA, twin, sff, Nxf3, RpL23A, Lar, MED26, Spt5, CG32679, CG32243, Hipk, lmgB, CG15561, Acyp2, CG17494-RB, Ank, zfh2, Argk2,
dpr2, chif, slgA, Phf7, myo, Atg17, step, Pglym78, d4, RhoGAP15B, Sirt4, cact, kst, smo, arr, RpS13, CG15356-RA, CG8173, Ptpa-RA, ppk5, X11L, eIF4A, hppy, CG7747, SMC1,
mia, CG32316, CG3156, gwl, SkpB, kis, Daxx, c11.1, Syx18, roq, Sap-r, Cip4, IntS8, anne, CG14671, OstDelta, CG4049, Lnk, Bx, eIF1, Sara, 3, Rab10, P5cr-2, CG6788,
BTBD9, CG30065, Paip2, HINT1, CG9205, Scsalpha1, Rabex-5, CG8185, gft-RB, Rab21, toc-RF, CCHa1-R, CkIIalpha, p24-1, CG33217, Lk6, CG32313, CG10171, CG13630, CaMKII, Wdfy2, mRpL4, flfl, fs(2)ltoPP43-RA, pelo,
PolI, nsl1, CG2225, CG8927, Utx, Nipped-A, glu, CG43066, Snapin, CSN6, Ttc19, atms, Nrx-IV, Ppcs, trbd, Dyrk3, Atg16, CG4927, Eglp1, CG14220, msl-1, omd, Atg1, CG42724, CG18081,
lost, Lasp, CG31381, CG41128, heph, Pdi, mbc, Ifrd1, PlexA, Rsf1, Tailor, tHMG1, Irk3, CG33062, CG11523, CG12379, scyl, CG7518, r-l, cnc, Fancd2, CG7386, ssh, pico, La,
CG5116, her, Prosalpha7, alt, CG31279-RB, Chc, lobo, CycK, gus, Pfdn1, CG34021, Jon65Ai, Nelf-A, CG40191-RB, CG12159, CG45087, levy, CG10353-RD, Tis11, Agpat4, Stlk, Ranbp16, MRP, ERp44, MESK2,
Epg5, BckdhB, Sirt7, Gpi1-RA, RabX1, CG6761, Sbf, CycB, Tim23, Usp1, CG32767, smog, ave, cyp33, TER94, Prp5, Cdc27, xmas, Nt5c, cib, CG5757, Fuca, Bin1, IleRS, MCU,
CG14764-RA, mbt, CG17841, Pino, Mybbp1A, Idh3b, nclb, CG31211, spas, Csp, Ephrin, Tgi, Task6, nmo, CG40045-RA, COX4, Klp10A, Atg18b, Nup35, Prosbeta5, NAT1, MSBP, CG31123, CG14252, CG2694,
Spn-RA, mRpS17, Sgt1, Vps35, Cadps, CG4820, UbcE2M, Ripalpha, mRpS16, ND-B8, Ibf1, Tfb1, mad2, crp, ND-19, Rbp1, cv, Diap1, bwa, MESR4-RB, CG17490, CG43796, CG13339-RA, bai, Hem,
Hydr2, RpL34a, CG2519, SH3PX1, Ogdh, HisRS, Hmu, rump, gammaCOP, CG5149, CG1965, Lrrk, fra, bys, CG33635, Moe, ATbp, Rab11-RB, ND-PDSW, sw, Haspin, CG15744-RA, ttm50, 4E-T, SNRPG,
CG32061, ATP8A, sofe, kkv-RC, unc-5, Spn, CG11050, CG9328, Rbf2, Pp2A-29B, Ten-m, TAF1B, Ptpa, nemy, CG12950-RA, CG7646, CG30392-RA, fus, Cka, Tim17b, alph, CG13893, CG10147, FDY, Pomp,
ABCD, D19A, Unc-115a, Sry-beta, Ppat-Dpck, dx, CG46312, CG3548, Cfp1, lama, RpS3A, 0670, chm, CG13531, hyx, dmt, CG4174, Polr2J, Atf6, su(sable), Nin, CG12702, lt, esg, mthl1,
Crk, Apt1, Map205, Osi8, Mms19, S6KL, Sgs3, hbs, RNaseZ, spen, Rrp46, Elp2, Vps36, l(3)psg2, Su(H), RpLP0-like, CheB93a, Pez, aurA, Atf-2, eIF3b, Sf3b1, HDAC1, CG10809, yki,
retinin, CG42354, eEF5, Vps45, atl, CG18065-RA, CG2712, arx, CG7326, CG13398, CG6094, ND-B14.5A, ND-20, jog-RB, mtd, peb, HP1D3csd, 14-3-3epsilon, CG3253, CG10512, Tsp39D, Gbeta13F, ArfGAP1, CG30156, dco,
tlk-RC, Pnn, pit, Pp2C1, Pat1, gro, Zdhhc8, Rpp20, lin-52, CG12986, CG12104, CG13886, CG8839, CG3847, CG8675, CG31381-RA, MED23, CG11935, GluProRS, CG9986, CycT, Ube4B, CG42788, Ubi-p5E, RpL35,
pAbp, Neb-cGP, cos, l(2)05714-RB, CG17883, vih, Snx27, mRpS7, Ntf-2, Df31, Smyd4-3, RpL22, Socs16D-RA, mRpL53, CG3436, MED10, CG11839-RA, CkIIbeta, Cap-H2, eIF3d1, gukh, CG33555-RA, pod1, tko, 14-3-3zeta,
BCL7-like, CG14442-RA, Vps20-RA, mbc-RA, RpL27, phtf, CG14442, Uba1, CG31122, mask, Diap2, CG10283-RB, Dap160, Panx, CG5478, msn, Irp-1B, esc, Sumo, CG7871, CG9216, Mfap1, Set1, Srg3, Brd8,
CG18259, fra-RA, Nak, CG17746, gpp, cno, Cse1, CG12010, CG11076, CG5674, CG14411, CG10011, l(3)05822, wac, bdwf, Irc, Acn, CG18170, hbs-RB, RpL6, sdt-RB, UQCR-C2, AnxB9, Not1, CG10332,
Caf1-55, cactin, Jra, Tpr2, IPIP, hts, His3.3A, Rab11, HP5-RB, ush, Rab40, AspRS-m, tay, Vha26, l(3)82Fd-RN, Hsf, CG34415-RC, nxf4, Oatp30B, CG12213-RB, Plp, Teh1, nero, Mdh2, Cul5,
bigmax, CG7546, CG33272, CG9902, CG42535-RA, CG10177, TMS1-RA, IKKbeta, AGO1, CG6470, Slh, CG32409, Art4, Gem3, Doa, CG42832, Roc1a, Sse, eff, CG13887-RC, CG12112, CG13887, TrpRS, CG5013, Pi3K68D,
Rab8-RA, Bub1, CG12016, kel, Naxe, jumu, PolA1, CG32856, robo-RB, CG4972, drpr, Vps39, EDTP, Chi, CG5569, JIL-1, Aps, row, Aduk, Sf3b3, Hsc70-4, Ubi-p63E, Xbp1, CG34054, Rca1,
DPCoAC, ed, Rok, CG32782-RC, Mpcp2, AP-2alpha, Vps20, uex, BubR1, Lrch, sordd1, beta-PheRS, Arl4, Cpes, Spag1, CG16833-RB, RpL40, CG4238, eIF4E1, CG4338, Nle, CG31033-RB, tos, Pfrx, T48,
CG32573-RA, tsr, CG14646, Invadolysin, jagn, CG31279, CG6294, wuho, l(3)82Fd-RQ, toy, Ptip, Nf-YA, CIAPIN1, baz, Plod, CG6583, Cypl, CCT2, mthl2, eIF3l, ro, CG13501, Lim1, CycG, Vha16-1,
Sirt2, Liprin-beta, CG7881, RhoGAP19D, Saf-B, Spt20, CG5819, Agps, CG8837, CG32119, CG2924, Dhdds, CaMKI, CG2931, CG6040, Lhr, Ho, SRPK-RC, CG13605, Dab, Sf3b2, RpS26, Dyb, CG7156, Hsp110,
CG9044, Slmap, SWIP, Vps13D, CG34007, betaTub56D, 18w-RA, NaCP60E, Dph2, Tpst, Golgin245, RpL11, mms4, CG14561, His4:CG31611, PhKgamma, ph-p, CheB93b, ASPP, CG17159, Rbp9, pkaap, Asator, janB, ND-AGGG,
SamDC, dos, CG1074, Pdhb, Sc2, skd, CG2765, eRF1, CG1998, U3-55K, CG12213, Pten, ppk29, mts, CG5131, msl-2, CG32133-RA, fln, CG3277, CG1671, CG11089, GCS2beta, Mob4, RpS10a, Iswi,
CG10600, Creld, dwg, unc-13-RB, spoon, CG11413, alpha-Man-Ib, l(1)G0289, Sin3A, Lnpk, vas, CG31041-RA, CanB, zip, CG15011, plexA-RB, Drak, ec, ctp, Atg3, CG10874, l(1)G0320, CG6962, ast, CG3662,
ClC-c, CG9988, Stt3B, Sf3a1, CG7227, Sting, Spx, Pus10, RpL38, CalpA, CG11597-RA, CG17370-RC, Fas1, tmod, CG45049, IKKepsilon, r2d2, Mov10, EndoGI, RpL31, rux, Vml, Caf1-180-RB, Sfxn2, CG5056,
dgt1, CG3040, vir, sei, CG7878, CG9003, Grx5, Nmda1, Stip1, CG13970, IntS2, CG13760, Cul1, Zif, CG42340, RpL23, lectin-28C, Nprl3, Rip11, Nse4, CG14200, CG42321-RH, goe, RanBPM, Arpc1,
Chd3, CG1910, CG3407, Baldspot, CG14657, IntS3, CG31516, SmD3, ATPsynD, Grp170, CG42268, nej, Sap130, CG8405, CG15362, Gyc76C, Ggt-1, Trap1, Vps11, Pp4-19C, bbc, CG11052, Nup50, mldr, FBXO11,
Slbp, CG2202, CG12236, Ccdc58, Pcl, CG42389-RG, bdg, Abl, CG8810, Graf, DnaJ-1, CG10565, CSN8, CG4860, CG3918, stc, bip2-RA, iPLA2-VIA, CG5913, CG2887, Jupiter, SCaMC, Nelf-E, dre4, RpS12,
CG9727, brv3, CG32017, CG11839, CG5823, E3, Gmer, Ythdc1, CG13192, Afg3l2, HP5, Ark-RB, Ykt6, mei-41, CG31149-RA, Boot, Sos, CG1648, mIF2, klar, Kap-alpha3, Nipped-B, Vamp7, Cont, CG42536-RA,
cpa, ZAP3, Polr1H, CycA, CG5558, ATPsynE, Zmynd8, tgo, MESR4, mus312, EloB, fl(2)d, CG5087, Rab27, nuf-RB, rl, mri, Trp1, RN-tre, Trmt61, Yeti, Dis3, Usp14, NaPi-III, Tnpo-SR,
MFS15, Rnf11, CG41623-RA, CG33791, RpL37-1, CG31075, Pex23, Hrb87F, PRAS40, Wdr33, RpL17, grsm, Csk, CG7879, CG12698, TAF1C-like, VhaAC45, RpS11, Alh-RI, Cpr60D, Tpt, CG4476, Srp14, Kpc1, Taf12,
CG18659-RA, abs, Su(var)3-9, CG3104, CG7800, PIG-Q, CG5004, CG32756, Eph, mth, Dph4, Pym, Rap2l, Fibp, Bicra, CG42307, dod, cype, CG31367-RA, pita, CG1607, frj, dock, CG31141, Taf3,
Rpn10, Arf4, Spn28Db, CG33679-RA, CG42535, nuf, SsRbeta, snama, Kdm4B, CG31368, yellow-g, CG15465, dro6-RA, Hyls1, alpha-Cat, fax, Dyb-RC, Spps, eEF1alpha1, cav, side-II, dup, CG30349, AttD, tant,
Fib, CG12929-RA, lace, Tim8, CG10343, CG44194, QIL1, trio-RA, Cad87A, RecQ5-RB, ssp2, Smn, cindr, CG2852, upSET, l(3)82Fd-RG, Ip259, CG14647, CG34133, Cubn2, Rrp42, LSm1, geminin, Cp190, ATPsynbeta,
CG15356, B4, CG34290, CG5877, CG18528, RpS7, CG17544, Kdm3, Akt, CG7564, ksh, Pcyt1, CG4239, dpr18, Ent1, lds, CG11844-RB, CG30394, Alg-2, RpS28b, Khc-73, CG3732, CG30380, sp3, CG31998,
TTLL4A, RpS21, fab1, hep, CG14903, Ubc4, RpS27A, Unc-76, Pink1, Sry-alpha, Tango6, Axs, Ku80, Axud1, wde, Cdc5, Tlk, nonA-l, CG17327, RpL10Ab, dbo, fs(1)K10, Galphas, Vps16A, AP-1sigma,
kibra, Pc, NUCB1, sowah, CG5346, ND-MNLL, Pvr, CG8939, Kots, CG10057, CG9175, Atpalpha, corn, MTF-1, CG33111, Nup98-96, CG12118, Gp150-RC, CG11964, CG14710, Fer3, CG17597, Coq7, Dbp80, simj,
Bap55, rtv, CG2059, Fkbp39, mys, jvl, CG11403, fal, bug, Pep, RpL13A, Tmem18, THADA, SelG, Ras85D, CG13029
